Organism: Homo sapiens
Source: DSigDB
Evidence: text mining of abstracts

Genes named with it (7):
- AVPR1A (arginine vasopressin receptor 1A): PMID 21415155, 21415155, 22811487, 22811487, 22119069
- CPB1 (carboxypeptidase B1): PMID 20498828, 24605732, 20186151, 22931312, 22931312, 24694176
- CYP21A2 (cytochrome P450 family 21 subfamily A member 2): PMID 24449659, 20357427, 23917362, 21636299, 20962509, 23525308
- IFNAR1 (interferon alpha and beta receptor subunit 1): PMID 22665358, 20066633, 21748503, 22566734, 22119069
- NR3C1 (nuclear receptor subfamily 3 group C member 1): PMID 24035099, 23011321, 23028665, 23028665, 23025717, 24880571
- NR3C2 (nuclear receptor subfamily 3 group C member 2): PMID 24535100, 22727477, 22727477, 24478730, 24909545, 24595810
- POMC (proopiomelanocortin): PMID 21534945, 24449659, 22143625, 22368128, 24755997, 19781894

Compound: fludrocortisone
